# terminal cisterna

Organism: Sus scrofa
Source: Gene Ontology annotations
Aspect: cellular component
Evidence codes: IBA biological aspect of ancestor; ISS sequence or structural similarity

The portion of sarcoplasmic reticulum devoted to calcium ion storage and calcium ion release.

Genes annotated directly (3):
- CASQ1 (calsequestrin 1): is active in, IBA
- CASQ2 (calsequestrin 2): is active in, IBA
- RYR1 (ryanodine receptor 1): located in, ISS

Identifier: GO:0014802
Parent terms: is a endoplasmic reticulum subcompartment; part of sarcoplasmic reticulum
